# GOBP_MICROTUBULE_BASED_TRANSPORT

Organism: Homo sapiens
Source: MSigDB 2026.2.Hs, GO biological process

microtubule-based transport

Members (215):
ACTR10, ACTR1A, ACTR1B, ADCY10, AKTIP, AP3B1, AP3B2, AP3D1, AP3M1, AP3M2, AP3S1, AP3S2, APBA1, APP, AQP4, ARHGAP21, ARL8A, ARL8B, ARMC10, ARMCX1, ARMCX2, ARMCX3, ARMCX6, ARRB1, ATG16L1,
ATG5, BAG3, BICD1, BICD2, BICDL1, BICDL2, BLOC1S1, BLOC1S2, BLOC1S3, BLOC1S4, BLOC1S5, BLOC1S6, BORCS5, BORCS6, BORCS7, BORCS8, CABYR, CAMSAP3, CCDC39, CCDC40, CDC42, CDR2L, CEP131, CFAP53, CILK1,
CLIP3, CLN3, COPG1, DAW1, DCTN2, DLG2, DNAAF1, DNAAF11, DNAAF19, DNAAF2, DNAAF4, DST, DTNBP1, DYNC1H1, DYNC1I1, DYNC1I2, DYNC2H1, DYNC2I1, DYNC2I2, DYNC2LI1, DYNLL1, DYNLL2, DYNLRB1, DYNLRB2, DYNLT1,
DYNLT2B, DYNLT3, FEZ1, FHIP1A, FHIP1B, FHIP2A, FLOT2, FUZ, FYCO1, GJA1, GPR45, GRK2, HAP1, HDAC6, HIF1A, HNRNPU, HOOK1, HOOK2, HOOK3, HSBP1, HSPB1, HTT, IFT122, IFT140, IFT172,
IFT20, IFT22, IFT25, IFT27, IFT38, IFT43, IFT46, IFT52, IFT54, IFT56, IFT57, IFT70A, IFT70B, IFT74, IFT80, IFT81, IFT88, INTU, KIF13A, KIF16B, KIF17, KIF1A, KIF1B, KIF1C, KIF21A,
KIF28P, KIF2A, KIF3A, KIF3B, KIF4A, KIF5A, KIF5B, KIF5C, KIFAP3, KIFBP, KIFC2, KXD1, LAMP1, LCA5, LCA5L, LRPPRC, MAK, MAP1A, MAP1S, MAP2, MAP2K1, MAPK8IP3, MAPT, MECP2, MGARP,
MREG, NDE1, NDEL1, NEFH, NEFL, NEK10, NETO1, NHERF1, NPHP3, ODAD4, OFD1, OPA1, PAFAH1B1, PCM1, PEX14, PURA, RAB17, RAB1A, RAB21, RAB27B, RAB6A, RABGEF1, RABL2B, RFX3, RHOT1,
RHOT2, ROPN1L, RPGR, RUFY3, RUFY4, SFPQ, SNAPIN, SOD1, SPA17, SPAG17, SPAST, SPEF2, SPG11, SSX2IP, STAU1, STAU2, STK11, SUN1, SUN2, SYBU, TERF2, TMEM108, TMEM201, TMEM230, TRAK1,
TRAK2, TRIM46, TRIM58, TTC21A, TTC21B, TUB, TUBA1A, TULP3, UBB, UXT, VAMP7, WASF1, WDPCP, WDR19, WDR35

Exact source: GO:0099111
